Structure: eurydendroid cell
Species: Danio rerio
Database: Alliance of Genome Resources curated wild-type expression
Identifier: ZFA:0009153
Synonyms: eurydendroid cells
Parent terms: is a efferent neuron; part of valvula cerebelli
Aspect: zebrafish anatomy

Genes expressed here (3):
- adra2a (adrenoceptor alpha 2A): (Adult, immunohistochemistry) PMID:18300261
- mpz (myelin protein zero): (Adult, immunohistochemistry) PMID:21452240
- olig2 (oligodendrocyte lineage transcription factor 2): (Larval:Day 5, RNA in situ) PMID:20388506; (Larval:Protruding-mouth, RNA in situ) PMID:20388506; 2 more
